# Neurodevelopmental Disorder with or without Anomalies of the Brain, Eye, or Heart

Organism: Homo sapiens
Source: Rat Genome Database disease ontology annotations
Evidence codes: IAGP association of genotype and phenotype

An autosomal dominant syndrome characterized by onset in infancy of developmental delay, intellectual disability, and behavioral disorders, such as autism spectrum disorders. (OMIM)

Genes annotated directly (1):
- RERE (arginine-glutamic acid dipeptide repeats): IAGP from ClinVar; IAGP from OMIM; IAGP from ClinVar PMID:17576681; 5 more

Identifier: DOID:9004468
Synonyms: NEDBEH; RERE-related condition; RERE-RELATED DISORDERS
Parent terms: is a congenital heart disease; is a Neurodevelopmental Disorders; is a Eye Abnormalities
